reduced prothrombin consumption
Homo sapiens, Harmonizome dataset HPO Gene-Disease Associations

The prothrombin consumption test measures the formation of intrinsic thromboplastin by determining the residual serum prothrombin after blood clotting is complete. If there is a defect in the process, less prothrombin will be converted to thrombin than normal (less prothrombin is consumed). This test may be abnormal with conditions including deficiency of factors VIII or IX, with circulating anticoagulants, thrombocytopenia. (Human Phenotype Ontology, HP_0003337)

Link: http://compbio.charite.de/hpoweb/showterm?id=HP:0003337
Set type: phenotype
Association: gene-phenotype associations by mapping disease genes to disease phenotypes
Measurement: association by data aggregation

Genes (1):
GFI1B
